Organism: Homo sapiens
Source: Gene Ontology annotations
Aspect: biological process
Evidence codes: IBA biological aspect of ancestor; IEA electronic annotation; IMP mutant phenotype; NAS non-traceable author statement; TAS traceable author statement

Genes annotated directly (23):
- EID3 (EP300 interacting inhibitor of differentiation 3): involved in, NAS PMID:17589526
- ERCC1 (ERCC excision repair 1, endonuclease non-catalytic subunit): involved in, IEA
- HDAC8 (histone deacetylase 8): involved in, IMP PMID:16809764
- LMNA (lamin A/C): involved in, IMP PMID:25399868
- MCRS1 (microspherule protein 1): involved in, IEA
- MYC (MYC proto-oncogene, bHLH transcription factor): involved in, IMP PMID:17765874
- NSMCE1 (NSE1 component of SMC5/6 complex): involved in, NAS PMID:17589526
- NSMCE2 (NSE2 SUMO ligase component of SMC5/6 complex): involved in, NAS PMID:17589526
- NSMCE3 (NSE3 component of SMC5/6 complex): involved in, NAS PMID:17589526
- NSMCE4A (NSE4A component of SMC5/6 complex): involved in, NAS PMID:17589526
- SLF1 (SMC5/6 complex localization factor 1): involved in, NAS PMID:17589526
- SLF2 (SMC5/6 complex localization factor 2): involved in, NAS PMID:17589526
- SLX1A (structure-specific endonuclease subunit SLX1A): involved in, IEA
- SMC5: involved in, NAS PMID:17589526
- SMC6: involved in, NAS PMID:17589526
- SMG1 (SMG1 nonsense mediated mRNA decay associated PI3K related kinase): involved in, IMP PMID:17916692
- SMG5 (SMG5 nonsense mediated mRNA decay factor): involved in, IMP PMID:16809764
- SMG6 (SMG6 nonsense mediated mRNA decay factor): involved in, IMP PMID:12699629; IMP PMID:17916692
- TERF2 (telomeric repeat binding factor 2): involved in, IMP PMID:22536324
- TERF2IP (TERF2 interacting protein): involved in, IMP PMID:15100233
- UPF1 (UPF1 RNA helicase and ATPase): involved in, IMP PMID:17916692
- XRCC5 (X-ray repair cross complementing 5): involved in, TAS PMID:15824061; TAS PMID:18710952; TAS PMID:24095731
- YLPM1 (YLP motif containing 1): involved in, IBA

Complexes and other annotated entities (2):
- SMC5-SMC6 SUMO ligase complex, NSE4EA variant: involved in, NAS PMID:17589526
- SMC5-SMC6 SUMO ligase complex, EID3 variant: involved in, NAS PMID:17589526

Further genes annotated to more specific terms (83):
- ACD (ACD shelterin complex subunit and telomerase recruitment factor)
- ACTL6A (actin like 6A)
- ACTR8 (actin related protein 8)
- ATM (ATM serine/threonine kinase)
- ATR (ATR checkpoint kinase)
- ATRX (ATRX chromatin remodeler)
- AURKB (aurora kinase B)
- CCT2 (chaperonin containing TCP1 subunit 2)
- CCT3 (chaperonin containing TCP1 subunit 3)
- CCT4 (chaperonin containing TCP1 subunit 4)
- CCT5 (chaperonin containing TCP1 subunit 5)
- CCT6A (chaperonin containing TCP1 subunit 6A)
- CCT7 (chaperonin containing TCP1 subunit 7)
- CCT8 (chaperonin containing TCP1 subunit 8)
- CTC1
- CTNNB1 (catenin beta 1)
- DCP2 (decapping mRNA 2)
- DHX36 (DEAH-box helicase 36)
- DKC1 (dyskerin pseudouridine synthase 1)
- ERCC4 (ERCC excision repair 4, endonuclease catalytic subunit)
- EXOSC10 (exosome component 10)
- FBXO4 (F-box protein 4)
- GNL3 (G protein nucleolar 3)
- GNL3L (G protein nucleolar 3 like)
- HNRNPA1 (heterogeneous nuclear ribonucleoprotein A1)
- HNRNPA2B1 (heterogeneous nuclear ribonucleoprotein A2/B1)
- HNRNPC (heterogeneous nuclear ribonucleoprotein C)
- HNRNPD (heterogeneous nuclear ribonucleoprotein D)
- HNRNPU (heterogeneous nuclear ribonucleoprotein U)
- HSP90AA1 (heat shock protein 90 alpha family class A member 1)
- INO80 (INO80 complex ATPase subunit)
- INO80C (INO80 complex subunit C)
- INO80D (INO80 complex subunit D)
- KLF4 (KLF transcription factor 4)
- MAP2K7 (mitogen-activated protein kinase kinase 7)
- MAP3K4 (mitogen-activated protein kinase kinase kinase 4)
- MAPK1 (mitogen-activated protein kinase 1)
- MAPK15 (mitogen-activated protein kinase 15)
- MAPK3 (mitogen-activated protein kinase 3)
- MAPKAPK5 (MAPK activated protein kinase 5)
- MRE11 (MRE11 double strand break repair nuclease)
- NABP2 (nucleic acid binding protein 2)
- NAF1 (nuclear assembly factor 1 ribonucleoprotein)
- NAT10 (N-acetyltransferase 10)
- NBN (nibrin)
- NEK2 (NIMA related kinase 2)
- NEK7 (NIMA related kinase 7)
- NFRKB (nuclear factor related to kappaB binding protein)
- NVL (nuclear VCP like)
- PARN (poly(A)-specific ribonuclease)
- PARP1 (poly(ADP-ribose) polymerase 1)
- PARP3 (poly(ADP-ribose) polymerase family member 3)
- PIF1 (PIF1 5'-to-3' DNA helicase)
- PINX1 (PIN2 (TERF1) interacting telomerase inhibitor 1)
- PKIB (cAMP-dependent protein kinase inhibitor beta)
- PML (PML nuclear body scaffold)
- PNKP (polynucleotide kinase 3'-phosphatase)
- POT1 (protection of telomeres 1)
- PPP1R10 (protein phosphatase 1 regulatory subunit 10)
- PRKCQ (protein kinase C theta)
- PTGES3 (prostaglandin E synthase 3)
- RAD50 (RAD50 double strand break repair protein)
- RTEL1
- RUVBL1 (RuvB like AAA ATPase 1)
- RUVBL2 (RuvB like AAA ATPase 2)
- SIRT6 (sirtuin 6)
- SLX4 (SLX4 structure-specific endonuclease subunit)
- SRC (SRC proto-oncogene, non-receptor tyrosine kinase)
- STN1 (STN1 subunit of CST complex)
- TCP1 (t-complex 1)
- TEN1 (TEN1 subunit of CST complex)
- TENT4B (terminal nucleotidyltransferase 4B)
- TERF1 (telomeric repeat binding factor 1)
- TFPT (TCF3 fusion partner)
- TINF2 (TERF1 interacting nuclear factor 2)
- TNKS (tankyrase)
- TNKS2 (tankyrase 2)
- TP53 (tumor protein p53)
- USP7 (ubiquitin specific peptidase 7)
- WRAP53 (WD repeat containing antisense to TP53)
- XRCC1 (X-ray repair cross complementing 1)
- XRN1 (5'-3' exoribonuclease 1)
- YY1 (YY1 transcription factor)

GO term: regulation of telomere maintenance
Any process that modulates the frequency, rate or extent of a process that affects and monitors the activity of telomeric proteins and the length of telomeric DNA.
Identifier: GO:0032204
Parent terms: is a regulation of chromosome organization; is a regulation of DNA metabolic process
Regulates: regulates telomere maintenance
Child terms with annotated genes: negative regulation of telomere maintenance (38); positive regulation of telomere maintenance (68); regulation of telomere maintenance via recombination (1); regulation of telomere maintenance via semi-conservative replication (2); regulation of telomere capping (14); regulation of telomere maintenance via telomere lengthening (53); regulation of t-circle formation (6); regulation of telomere maintenance in response to DNA damage (14); regulation of telomeric loop disassembly (4)
